# glycinergic synapse

Organism: Mus musculus
Source: miEAA, miRPathDB GO Cellular component mature

microRNAs (5):
mmu-miR-471-3p, mmu-miR-412-3p, mmu-miR-1b-3p, mmu-miR-3097-5p, mmu-miR-1983
